Organism: Homo sapiens
Source: TransmiR v3, ChIP-seq

Level 1: binding at a predicted promoter (3):
hsa-mir-12129, hsa-mir-7-3, hsa-mir-6883

Level 2: binding at a promoter supported by high-throughput data (5):
hsa-mir-30b hsa-mir-30d hsa-mir-4461 hsa-mir-4485 hsa-mir-6729

Transcription factor: KLF15 (KLF transcription factor 15)
